Organism: Caenorhabditis elegans
Source: WormBase anatomy annotations

Genes expressed here (5):
- hcp-3 (Histone H3-like centromeric protein hcp-3): uncertain, WBPaper00005281
- cnd-1 (Neurogenic differentiation factor 1): WBPaper00040986; WBPaper00031983
- elt-6 (Transcription factor elt-6): WBPaper00004833
- egl-18 (Putative transcription factor egl-18): WBPaper00004833
- hlh-2 (Helix-loop-helix protein hlh-2): WBPaper00002826

Genes expressed here: WBPaper00040986 (29):
aptf-4 attf-2 B0310.2 ceh-43 die-1 egl-27 eor-1 F16B12.6 glp-1 hlh-3 hmg-1.2 hnd-1 isw-1 lin-13 lsy-27 mep-1 mml-1 nfyb-1 nhr-2 pes-1 sdz-28 sdz-38 sea-1 skr-8 sma-9
swsn-7 T22C8.3 tbx-38 ZK185.1

Structure: ABarappa
embryonic cell
Identifier: WBbt:0006005
Parent terms: is a embryonic cell
